Ullrich congenital muscular dystrophy 1
Homo sapiens, DisGeNET, all sources

UMLS: C0410179
Class: Disease or Syndrome

Score 0.3 or more (4):
COL6A3, COL6A1, COL6A2, COL12A1

Score below 0.1, mostly text-mined (13):
DMD, FN1, BGN, CSPG4, GPX4, TNC, LAMA2, SMCP, UPF1, VWF, SMG1, SEMA6A, COL6A5
